Organism: Homo sapiens
Source: Enrichr library Rummagene kinases
Set type: gene sets mined from supplementary tables of open-access papers
Resource: https://rummagene.com/

Genes (26):
- GAB3 (GRB2 associated binding protein 3)
- PDLIM3 (PDZ and LIM domain 3)
- SEMA5B (semaphorin 5B)
- VAV1 (vav guanine nucleotide exchange factor 1)
- SOCS5 (suppressor of cytokine signaling 5)
- GRK3 (G protein-coupled receptor kinase 3)
- ZNF438 (zinc finger protein 438)
- METAP2 (methionyl aminopeptidase 2)
- BCORL1 (BCL6 corepressor like 1)
- FMNL1 (formin like 1)
- RASA3 (RAS p21 protein activator 3)
- FKBP10 (FKBP prolyl isomerase 10)
- PCDHAC2 (protocadherin alpha subfamily C, 2)
- ETV6 (ETS variant transcription factor 6)
- JCAD (junctional cadherin 5 associated)
- PPP3R1 (protein phosphatase 3 regulatory subunit B, alpha)
- BMAL2 (basic helix-loop-helix ARNT like 2)
- CSF3R (colony stimulating factor 3 receptor)
- DNAJC18 (DnaJ heat shock protein family (Hsp40) member C18)
- FRMD4B (FERM domain containing 4B)
- RNASE4 (ribonuclease A family member 4)
- VCF1 (VCP nuclear cofactor family member 1)
- FFAR3 (free fatty acid receptor 3)
- GPR42 (G protein-coupled receptor 42)
- MED8 (mediator complex subunit 8)
- RAB3IL1 (RAB3A interacting protein like 1)

Gene list: PMC10363146-41598 2023 38681 MOESM1 ESM.pdf-325-HCK HCK
Study: PMC10363146
